Organism: Mus musculus
Source: miEAA, GO Annotations indirect mature

microRNAs (49):
mmu-miR-105, mmu-miR-1249-3p, mmu-miR-125a-3p, mmu-miR-129-1-3p, mmu-miR-129-2-3p, mmu-miR-129-5p, mmu-miR-150-5p, mmu-miR-15a-5p, mmu-miR-1905, mmu-miR-1933-3p, mmu-miR-1958, mmu-miR-291a-3p, mmu-miR-294-3p, mmu-miR-295-3p, mmu-miR-302a-3p, mmu-miR-302b-3p, mmu-miR-302d-3p, mmu-miR-3064-5p, mmu-miR-3071-5p, mmu-miR-3085-3p, mmu-miR-3097-3p, mmu-miR-3110-5p, mmu-miR-329-3p, mmu-miR-340-5p, mmu-miR-3473c,
mmu-miR-3473d, mmu-miR-34b-5p, mmu-miR-362-3p, mmu-miR-363-5p, mmu-miR-465a-3p, mmu-miR-465b-3p, mmu-miR-465c-3p, mmu-miR-466f-3p, mmu-miR-466q, mmu-miR-467f, mmu-miR-5119, mmu-miR-5125, mmu-miR-5127, mmu-miR-669c-3p, mmu-miR-674-5p, mmu-miR-692, mmu-miR-704, mmu-miR-717, mmu-miR-743a-3p, mmu-miR-743b-3p, mmu-miR-7a-5p, mmu-miR-7b-5p, mmu-miR-877-5p, mmu-miR-9-5p

microRNA set: protein N-linked glycosylation via asparagine (GO:0018279)
